Disease: Neurogenic Inflammation
Species: Rattus norvegicus
Database: Rat Genome Database disease ontology annotations
Description: Inflammation caused by an injurious stimulus of peripheral neurons and resulting in release of neuropeptides which affect vascular permeability and help initiate proinflammatory and immune reactions at the site of injury.
Identifier: DOID:9001579
Synonyms: Neurogenic Inflammations
Parent terms: is a Neurologic Manifestations; is a Inflammation
Evidence codes: IEP expression pattern; IMP mutant phenotype; ISO sequence orthology

Genes annotated directly (15):
- Cirbp (cold inducible RNA binding protein): ISO from CTD PMID:24223948
- Il2 (interleukin 2): IEP PMID:16887276
- Mcam (melanoma cell adhesion molecule): ISO from CTD PMID:23595028
- Rxra (retinoid X receptor alpha): IEP PMID:16782282
- Pnoc (prepronociceptin): ISO from CTD PMID:11973003
- Tac1 (tachykinin, precursor 1): IMP PMID:18326823; ISO from CTD PMID:17257769
- Amn (amnion associated transmembrane protein): ISO from CTD PMID:16938409
- Tnf (tumor necrosis factor): ISO from CTD PMID:21570423
- Ngf (nerve growth factor): ISO from CTD PMID:21570423
- Ptgs2 (prostaglandin-endoperoxide synthase 2): ISO from CTD PMID:17539917
- Pomc (proopiomelanocortin): ISO from CTD PMID:19333140
- Trpa1 (transient receptor potential cation channel, subfamily A, member 1): treatment, IMP PMID:20720158
- Tacr1 (tachykinin receptor 1): IMP PMID:18326823; ISO from CTD PMID:17257769
- Calca (calcitonin-related polypeptide alpha): ISO from CTD PMID:17961222
- App (amyloid beta precursor protein): ISO from CTD PMID:20816828
